# long-chain fatty acyl-CoA binding

Organism: Gallus gallus
Source: Gene Ontology annotations
Aspect: molecular function
Evidence codes: IEA electronic annotation

Binding to a long-chain fatty acyl-CoA, any derivative of coenzyme A in which the sulfhydryl group is in a thioester linkage with a long-chain fatty-acyl group. A long-chain fatty acid has an aliphatic tail containing 13 to 22 carbons.

Genes annotated directly (3):
- ACOT7 (acyl-CoA thioesterase 7): enables, IEA
- FABP1 (fatty acid binding protein 1): enables, IEA
- SCP2 (sterol carrier protein 2): enables, IEA

Identifier: GO:0036042
Synonyms: long-chain fatty acyl-coenyme A binding
Parent terms: is a fatty-acyl-CoA binding
